microRNA set: phosphatidylglycerol acyl-chain remodeling (GO:0036148)
Species: Homo sapiens
Database: miEAA, GO Annotations indirect mature

microRNAs (177):
hsa-let-7b-5p, hsa-miR-106b-5p, hsa-miR-10a-5p, hsa-miR-10b-5p, hsa-miR-1199-5p, hsa-miR-122-5p, hsa-miR-1225-3p, hsa-miR-1233-3p, hsa-miR-125a-5p, hsa-miR-125b-5p, hsa-miR-1273h-5p, hsa-miR-1288-5p, hsa-miR-1304-5p, hsa-miR-130a-5p, hsa-miR-130b-3p, hsa-miR-1323, hsa-miR-148b-3p, hsa-miR-149-3p, hsa-miR-154-5p, hsa-miR-155-5p, hsa-miR-17-5p, hsa-miR-181a-5p, hsa-miR-181b-5p, hsa-miR-181c-5p, hsa-miR-181d-5p,
hsa-miR-186-5p, hsa-miR-18a-5p, hsa-miR-18b-5p, hsa-miR-192-5p, hsa-miR-193a-3p, hsa-miR-193b-3p, hsa-miR-19b-3p, hsa-miR-205-5p, hsa-miR-20a-5p, hsa-miR-20b-5p, hsa-miR-21-5p, hsa-miR-2116-3p, hsa-miR-215-5p, hsa-miR-23a-3p, hsa-miR-23b-3p, hsa-miR-23c, hsa-miR-26b-3p, hsa-miR-26b-5p, hsa-miR-27a-3p, hsa-miR-27b-3p, hsa-miR-302c-5p, hsa-miR-30a-5p, hsa-miR-30b-3p, hsa-miR-30b-5p, hsa-miR-30c-1-3p,
hsa-miR-30c-2-3p, hsa-miR-30c-5p, hsa-miR-30d-5p, hsa-miR-30e-5p, hsa-miR-3122, hsa-miR-3173-3p, hsa-miR-3176, hsa-miR-3190-5p, hsa-miR-326, hsa-miR-329-3p, hsa-miR-330-3p, hsa-miR-331-3p, hsa-miR-335-5p, hsa-miR-338-3p, hsa-miR-340-5p, hsa-miR-34b-3p, hsa-miR-3606-3p, hsa-miR-3613-3p, hsa-miR-362-3p, hsa-miR-3689a-3p, hsa-miR-3689a-5p, hsa-miR-3689b-3p, hsa-miR-3689b-5p, hsa-miR-3689c, hsa-miR-3689e,
hsa-miR-3689f, hsa-miR-375-3p, hsa-miR-377-5p, hsa-miR-383-5p, hsa-miR-3913-5p, hsa-miR-3922-3p, hsa-miR-3941, hsa-miR-4310, hsa-miR-4428, hsa-miR-4433a-3p, hsa-miR-4474-3p, hsa-miR-4476, hsa-miR-4501, hsa-miR-4504, hsa-miR-450a-1-3p, hsa-miR-4632-3p, hsa-miR-4635, hsa-miR-4663, hsa-miR-4707-3p, hsa-miR-4720-3p, hsa-miR-4728-5p, hsa-miR-4735-3p, hsa-miR-4736, hsa-miR-4772-5p, hsa-miR-4783-3p,
hsa-miR-4794, hsa-miR-4804-3p, hsa-miR-485-5p, hsa-miR-495-3p, hsa-miR-5007-5p, hsa-miR-5089-5p, hsa-miR-513a-3p, hsa-miR-513c-3p, hsa-miR-518a-5p, hsa-miR-519d-3p, hsa-miR-527, hsa-miR-542-3p, hsa-miR-548a-3p, hsa-miR-548ag, hsa-miR-548ai, hsa-miR-548ao-5p, hsa-miR-548ar-3p, hsa-miR-548av-3p, hsa-miR-548ax, hsa-miR-548az-3p, hsa-miR-548ba, hsa-miR-548e-3p, hsa-miR-548f-3p, hsa-miR-548o-3p, hsa-miR-548v,
hsa-miR-552-5p, hsa-miR-556-5p, hsa-miR-5586-3p, hsa-miR-5683, hsa-miR-5688, hsa-miR-5690, hsa-miR-570-5p, hsa-miR-603, hsa-miR-6077, hsa-miR-6086, hsa-miR-610, hsa-miR-6507-5p, hsa-miR-651-5p, hsa-miR-6513-5p, hsa-miR-655-5p, hsa-miR-664a-5p, hsa-miR-665, hsa-miR-6721-5p, hsa-miR-6751-3p, hsa-miR-6779-5p, hsa-miR-6780a-5p, hsa-miR-6785-5p, hsa-miR-6788-5p, hsa-miR-6799-5p, hsa-miR-6804-5p,
hsa-miR-6817-3p, hsa-miR-6835-3p, hsa-miR-6840-3p, hsa-miR-6871-5p, hsa-miR-6876-5p, hsa-miR-6883-5p, hsa-miR-6884-5p, hsa-miR-6885-3p, hsa-miR-6891-5p, hsa-miR-7-1-3p, hsa-miR-7-2-3p, hsa-miR-7-5p, hsa-miR-7106-5p, hsa-miR-7108-3p, hsa-miR-7112-5p, hsa-miR-7157-5p, hsa-miR-766-5p, hsa-miR-7974, hsa-miR-8076, hsa-miR-8485, hsa-miR-887-5p, hsa-miR-892b, hsa-miR-9-5p, hsa-miR-924, hsa-miR-92a-3p,
hsa-miR-93-5p, hsa-miR-99b-5p
